endosome membrane
Canis lupus familiaris, Gene Ontology annotations

The lipid bilayer surrounding an endosome.

Identifier: GO:0010008
Synonyms: endosomal membrane
Parent terms: is a cytoplasmic vesicle membrane; is a bounding membrane of organelle; part of endosome
Child terms with annotated genes: ESCRT I complex (14); ESCRT II complex (3); ESCRT III complex (9); cytoplasmic side of endosome membrane (5); extrinsic component of endosome membrane (1); early endosome membrane (122); late endosome membrane (126); Vps55/Vps68 complex (2); endolysosome membrane (2); recycling endosome membrane (66); postsynaptic endosome membrane (2); presynaptic endosome membrane (1)
Aspect: cellular component
Evidence codes: EXP inferred from experiment; IBA biological aspect of ancestor; IEA electronic annotation; ISS sequence or structural similarity

Genes annotated directly (6):
- RAB10 (RAB10, member RAS oncogene family): located in, EXP PMID:20576682; IEA; ISS
- RAB15 (RAB15, member RAS oncogene family): is active in, IBA
- RAB22A (RAB22A, member RAS oncogene family): located in, EXP PMID:8126105; IEA
- RAB35 (RAB35, member RAS oncogene family): is active in, IBA
- VPS13C (vacuolar protein sorting 13 homolog C): is active in, IBA
- WDR44 (WD repeat domain 44): is active in, IBA; IEA

Genes annotated directly: located in, IEA (107):
ABCC5, CD1B, SNX17, MITD1, CORO1C, SPHK1, MRC1, MCOLN3, SLC9B2, STEAP2, TMEM108, SLC30A2, CD63, SNX2, VPS37B, TMEM165, FZD7, VPS45, GNPNAT1, RNF167, RHOBTB2, LEPROT, EHD4, ARHGAP26, TMEM150B,
CHMP4B, SLC6A4, RAB8B, CD1D, MICAL1, FURIN, VPS16, VPS35, ATP6AP2, CHMP4A, CPTP, EGFR, CLCN5, FCGRT, ACAP2, FFAR4, TAB2, CD1A8, MARCHF2, ABCG4, SLC46A1, ARHGAP1, VPS25, NCF4, GPR62,
GRB14, TMBIM1, GPR61, LOC119876970, TPCN2, SCYL2, LITAF, ITM2B, A0A8I3N4V5, CD68, CHMP4C, EHD3, CLCN6, VPS53, AQP4, NTRK2, EHD2, MCOLN2, TMEM151A, VPS29, SNX13, ABCB6, RHOBTB1, DTNBP1, LAMP5,
LITAFD, USP8, SORT1, PSEN2, AP3D1, RHOB, MCOLN1, VPS4A, BECN1, VTA1, WDR81, MYO1B, STEAP3, RET, SNX1, SPPL2B, SNX16, HTR4, DCSTAMP, WDR91, VPS41, ARHGAP10, VPS28, LAMP2, CC2D1B,
SLC48A1, TLR3, PIKFYVE, ABHD17B, WIPI1, FIG4, TMEM45B

Genes annotated directly: is active in, IBA | located in, IEA (18):
ABHD17A, ABHD17C, ACAP1, ACAP3, ANKFY1, APPL1, APPL2, CLCN4, DNAJC13, PLEKHM2, RAB23, REP15, SLC11A1, SLC11A2, TBC1D5, TPCN1, VAC14, VPS13A

Genes annotated directly: is active in, IEA (5):
RILP, ATP6AP1, SLC26A9, TLR4, DCTN1

Genes annotated directly: located in, ISS; IEA (8):
- AMN (amnion associated transmembrane protein)
- COMMD1 (copper metabolism domain containing 1)
- RAB11A (RAB11A, member RAS oncogene family)
- RAB5A (RAB5A, member RAS oncogene family)
- RAB7A (RAB7A, member RAS oncogene family)
- RAB8A (RAB8A, member RAS oncogene family)
- SLC46A2 (solute carrier family 46 member 2)
- VPS52 (VPS52 subunit of GARP complex)

Further genes annotated to more specific terms (230):
RAP2A, KCNK6, SLC30A4, ARL8A, PSEN1, SORL1, A0A8I3S1W0, OR51E2, RAB14, CHMP5, STX11, SLC38A9, SNX21, RNF13, GGA3, PI4K2B, A0A8I3P4A1, SNX12, ATP7A, ABCA5, NEU3, PLPP2, TMEM59, PML, SNX4,
RCC2, WASHC1, DOP1B, DYSF, WASHC2C, EPHB1, SNX20, CLCN3, NOTCH1, ATP10B, RMC1, MTMR2, RAB11FIP2, CDIP1, GPR65, INPP4A, LOC119866770, LDLRAD4, PMEPA1, SLC1A1, CHMP7, HGS, UBAP1L, RAB27A, VPS37C,
B2M, VPS11, SCAMP5, VPS18, SNF8, VOPP1, PDLIM4, RAB17, SNX18, SLC9A7, MMGT1, RAB44, SCAMP3, NTRK1, RAB4A, CFTR, PLEKHF2, MON2, SNX3, SCAMP2, HPS6, SLC9A8, GGA2, A0A8I3PTF6, RAB21,
EPS15, CLN3, RAB4B, SYNDIG1, PIP4P2, MVB12B, CHMP1A, SLC9A9, A0A8I3QZI7, SLC15A4, RAB11B, NAPEPLD, VPS37A, ZFYVE27, VTI1A, ATP13A5, DIAPH3, CHMP2A, SLC31A1, CLVS1, TMEM163, RAB39A, ATG9A, A0A8I3RXC8, GGA1,
NSG1, MVB12A, LAPTM4B, HLA-DMB, A0A8I3QCF9, SYT5, RAP2C, TLR9, CYB561A3, TSPAN15, VPS36, MAPKAP1, CHMP2B, EPHA8, SLC39A4, STARD3, SLC36A2, LAMTOR2, SH3GL1, ABHD6, SLC30A10, LAPTM4A, LAMTOR3, GRIPAP1, DAGLA,
OSBPL11, SLC31A2, LAMP3, DLA-DQA1, EPHA4, LOC102152274, VPS4B, TMEM106B, PPP1R21, PLA2G4E, SPPL2A, ATP13A2, HLA-DMA, SLC9A3, LOC100686869, EHD1, STAM, MREG, SLC30A3, VPS37D, VAMP4, A0A8I3M9M7, MARCHF1, STARD3NL, SLC39A14,
HLA-DQB2, SORCS2, LOC102154185, SLC9A6, VTI1B, TECPR1, MARCHF8, SCAMP4, PLEKHM1, ELAPOR1, A0A8I3Q620, PLD1, ATP11B, RAB5C, RAB11FIP3, OCRL, SNX27, ZFYVE16, LOC119868814, ATP11C, HLA-DOA, RAB11FIP5, CLVS2, A0A8I3P6S7, STX12,
DLA-DRB1, VAMP7, MICALL1, INPP5B, MYOF, UEVLD, NDRG1, STX7, RAB12, A0A8I3PB96, RUFY1, OSBPL6, KCNH1, ABCB11, STAM2, PIP4P1, LAMP1, TMEM207, A0A8I3S365, CLIP3, TSG101, VPS33A, TMEM50A, A0A8I3S2R9, SLC9A5,
ZFYVE28, SLC29A3, RAP2B, AP5M1, STOML1, PACSIN2, GOSR2, VPS33B, TMEM184A, CHMP3, SNX30, MARCHF3, SLC35D3, ATP13A4, VAMP8, LAMTOR1, PMEL, SNX7, RAB13, SLC26A7, RAB11FIP4, PLD3, SNX8, ARL8B, UBAP1,
NPC1, ZFYVE9, ATP13A3, SCAMP1, EEA1
